Transcription factor: HSF2 (heat shock transcription factor 2)
Species: Homo sapiens
Database: ChEA3 tissue library, cervix
Content: genes co-expressed with the factor in samples of this tissue

Co-expressed genes (300):
SLC35B3, METTL4, PREPL, GNPDA2, PHTF2, SSX2IP, MARCHF5, TMED5, SPAST, GLMN, MACO1, OSGIN2, CRLS1, TRUB1, MINDY3, MTERF3, RPL22L1, VAMP4, PPM1B, RWDD3, WDR47, LRRC40, NAE1, POLR2B, COPB1,
EFCAB7, SLC25A46, RB1CC1, CDC37L1, AP1AR, SMARCAD1, CHUK, TMX3, ANKMY2, PTS, RDH14, ARL5A, RCHY1, TRAPPC11, USO1, MEAF6, NEDD1, NUP54, CBR4, GNPAT, SCYL2, HNRNPLL, WDSUB1, FPGT, SLC71A1,
ZNF138, AFTPH, TMEM218, ATL2, NCK1, DIMT1, RPS6KC1, SNX4, ZFAND1, SAXO6, ATG4C, TMEM126B, SMIM13, CDK17, ANKRA2, DESI2, HS2ST1, NKIRAS1, URI1, GKAP1, RBM45, CCDC117, ZNF184, MAT2B, ABHD17B,
ZNF148, ODR4, RHOT1, RCBTB1, PDIK1L, DBF4, CRNKL1, MAP3K7, KLHL23, BLTP3B, AMD1, PAQR3, ZNF189, TPP2, STX2, FAR1, EPM2A, SLC30A9, YES1, LARP1B, NECAP1, PIK3CA, SACM1L, OSBPL11, MFSD8,
FAM8A1, PRIMPOL, IPMK, C4orf46, NOAZFP, FERRY3, FIG4, SPATA7, UTP18, SLC37A3, PHF6, IMPACT, ZMYM2, LBR, KIF5B, C10orf88, ZBTB33, RRAS2, KYAT3, DORIP1, ZNF146, THAP12, RWDD4, MIB1, BBS10,
ARHGAP12, GOPC, SAAL1, CFAP97, ZNF260, ALG6, BMI1, SHLD2P3, HCFC2, USPL1, RNF139, EIF3E, PPWD1, PSMA1, TCEA1, SIKE1, C19orf12, FHIP2A, HSPA13, NR1D2, TRIM23, AK3P3, SLC35G1, SAMD8, NOL11,
MTFR1, MGARP, SRR, ADD3, ZNF24, FRG1GP, SLC66A3, PIGK, MSANTD4, UBE2G1, PRPF40A, ANAPC4, MTMR6, UNC50, CARNMT1, NAPB, ZNF627, CTBS, RFC3, FBXO11, RPS6KB1, SLC25A15, LRRC1, UBE2D1, ZNF420,
SOCS5, TMEM117, DLD, ZW10, RABEP1, ZUP1, CAMLG, OTUD6B, FRS2, KIF2A, FOXN2, BRD7, MAP4K3, PPP4R2, ZNF709, CSNK1G3, ZNF443, MTF2, BBS4, TBCEL, SLC35D1, SERTAD2, NSMCE4A, RYK, HPF1,
GOLT1B, LTN1, SLC30A6, CUL2, CDC50A, ODAD2, KCNH7, ZSCAN26, HSDL1, ZBTB14, COP1, KIAA0232, ZNF678, TRAPPC13, PPP1CC, TADA1, CRK, PIGN, CDC16, TOP2B, RPS3A, ATG5, SDAD1, PKN2, RAB4A,
RGPD3, SP3, HOMER1, GNG12, MIS18BP1, PRELID3B, NDFIP1, ZNF436, LGALSL, RAD17, AGL, RP11-177C12.1, OXR1, ERBIN, HMGN4, DHX40, SWT1, GNA13, ZBTB41, WDR43, OSBPL1A, CREBL2, RBM17, THOC1, ORC5,
VTA1, PCMTD1, POT1, DUSP12, PDCD2, DNAJB14, HMGB1P31, SNX24, POLR3G, MTNAP1, STK26, MTRF1, ZZZ3, SRP9, AGTPBP1, NUP133, USP25, RP11-213G2.3, BBS12, ZNF112, NUDT21, CCNG1, ERGIC2, MFN1, ZWILCH,
TMEM237, FBXO38, KTN1, RAB28, FBXO28, ZMYM1, WDCP, WASHC4, VPS54, CENPQ, NARS1, UBASH3B, CRY1, RP11-777F6.3, TMEM184C, ACAP2, SRPK2, CCNJ, OCIAD1, MXRA7, SUPT20H, BBS7, ZNF680, FEM1B, ZNF449
